Phenotype: Abnormal perifollicular morphology
Species: Homo sapiens
Database: Human Phenotype Ontology gene annotations
Description: Any structural anomaly in the areas surrounding the hair follicles.
Identifier: HP:0031285
Parent terms: is a Abnormality of the skin
Child terms with annotated genes: Perifollicular hyperkeratosis (2); Perifollicular fibrosis (1)

Genes with this phenotype in their diseases (1):
- LRP1 (LDL receptor related protein 1): keratosis pilaris atrophicans (OMIM:604093)

Further genes annotated to more specific terms (3):
- HLA-DRA (major histocompatibility complex, class II, DR alpha)
- KRT86 (keratin 86)
- MBTPS2 (membrane bound transcription factor peptidase, site 2)
